# MK-886

Organism: Homo sapiens
Source: DSigDB
Evidence: ChEMBL activity

Targets (9):
- POLB (DNA polymerase beta): Potency 31622.8 nM
- HSD17B10 (hydroxysteroid 17-beta dehydrogenase 10): Potency 10000.0 nM
- GMNN (geminin DNA replication inhibitor): Potency 10000.0 nM
- CYP2C9 (cytochrome P450 family 2 subfamily C member 9): AC50 6309.57 nM; Potency 6309.6 nM
- BLM (BLM RecQ like helicase): Potency 28183.8 nM
- CYP1A2 (cytochrome P450 family 1 subfamily A member 2): AC50 25118.9 nM
- APEX1 (apurinic/apyrimidinic endodeoxyribonuclease 1): Potency 39810.7 nM
- CYP3A4 (cytochrome P450 family 3 subfamily A member 4): AC50 19952.6 nM; Potency 19952.6 nM
- USP2 (ubiquitin specific peptidase 2): Potency 6561.4 nM; Potency 7079.5 nM
